positive regulation of heat generation
Rattus norvegicus, Gene Ontology annotations

Any process that activates or increases the rate or extent of heat generation.

Identifier: GO:0031652
Synonyms: up regulation of heat generation; up-regulation of heat generation; upregulation of heat generation
Parent terms: is a regulation of heat generation; is a positive regulation of multicellular organismal process
Regulates: positively regulates heat generation
Child terms with annotated genes: positive regulation of fever generation (10)
Aspect: biological process
Evidence codes: IDA direct assay; IMP mutant phenotype; ISO sequence orthology

Genes annotated directly (4):
- Nmu (neuromedin U): involved in, IDA PMID:11027662
- Abat (4-aminobutyrate aminotransferase): involved in, IMP PMID:20878340
- Slc27a1 (solute carrier family 27 member 1): acts upstream of or within, ISO
- Htr2a (5-hydroxytryptamine receptor 2A): involved in, IMP PMID:9443541

Further genes annotated to more specific terms (10):
- Ccl5 (C-C motif chemokine ligand 5)
- Tnfsf11 (TNF superfamily member 11)
- Pla2g4a (phospholipase A2 group 4A)
- Ptger3 (prostaglandin E receptor 3)
- Tnf (tumor necrosis factor)
- Cnr1 (cannabinoid receptor 1)
- Tnfrsf11a (TNF receptor superfamily member 11A)
- Ptgs2 (prostaglandin-endoperoxide synthase 2)
- Ccr5 (C-C motif chemokine receptor 5)
- Il1b (interleukin 1 beta)
